axonemal doublet microtubule
Rattus norvegicus, Gene Ontology annotations

A cellular anatomical entity that is part of an axoneme consisting of a doublet microtubule.

Identifier: GO:0097545
Synonyms: axonemal outer doublet; axoneme outer doublet
Parent terms: is a cellular anatomical structure; part of axoneme
Child terms with annotated genes: A axonemal microtubule (47); axonemal microtubule doublet inner sheath (49)
Aspect: cellular component
Evidence codes: ISO sequence orthology

Genes annotated directly (1):
- Drc3 (dynein regulatory complex subunit 3): located in, ISO

Further genes annotated to more specific terms (50):
Cfap107 Cfap126 Cfap141 Cfap144 Cfap161 Cfap20 Cfap206 Cfap210 Cfap276 Cfap45 Cfap52 Cfap53 Cfap68 Cfap77 Cfap90 Cfap95 Cimip2a Cimip2b Cimip2c Dusp21 Dusp3 Efcab6 Efhb Efhc1 Efhc2
Enkur Mns1 Nme7 Pacrg Pierce1 Pierce2 Ribc1 Ribc2 Saxo4 Spaca9 Spag8 Spmip10 Spmip11 Spmip5 Spmip6 Spmip8 Spmip9 Tekt1 Tekt2 Tekt3 Tekt4 Tekt5 Tektip1 Tektl1 Tssk6
